DVC(WBbt:0004821)
Caenorhabditis elegans, WormEnrichr library Anatomic Associations WormBase 2018

Set type: genes associated with an anatomical structure

Genes (30):
- acr-2 (Acetylcholine receptor subunit beta-type acr-2)
- ari-1.1 (E3 ubiquitin-protein ligase ari-1.1)
- cam-1 (Tyrosine-protein kinase receptor cam-1)
- ceh-14 (LIM/homeobox protein ceh-14)
- ceh-63 (Homeobox protein ceh-63)
- che-7 (Innexin)
- dop-5 (G-protein coupled receptors family 1 profile domain-containing protein)
- eat-4 (Major facilitator superfamily (MFS) profile domain-containing protein;putative vesicular glutamate transporter eat-4)
- egl-4 (cGMP-dependent protein kinase;cGMP-dependent protein kinase egl-4)
- glr-1 (Glutamate receptor 1)
- hlh-14 (Helix-loop-helix protein 14)
- inx-10 (Innexin;Innexin-10)
- inx-11 (Innexin;Innexin-11)
- inx-13 (Innexin)
- inx-17 (Innexin-17)
- inx-18 (Innexin)
- inx-5 (Innexin-5)
- inx-7 (Innexin;Innexin-7)
- inx-9 (Innexin)
- kal-1 (WAP-type 'four-disulfide core)
- lin-11 (Protein lin-11)
- paqr-2 (Adiponectin receptor protein)
- sem-4 (Spalt-like protein sem-4)
- sng-1 (Synaptogyrin homolog 1)
- srab-4 (Serpentine Receptor, class AB (Class A-like))
- trp-4 (Ion transport domain-containing protein)
- unc-103 (Cyclic nucleotide-binding domain-containing protein;Potassium voltage-gated channel unc-103)
- unc-36 (Voltage-dependent calcium channel unc-36)
- unc-7 (Innexin;Innexin unc-7)
- unc-9 (Innexin;Innexin unc-9)
